# TFEB (transcription factor EB)

Organism: Homo sapiens
Source: ChEA3 tissue library, breast
Content: genes co-expressed with the factor in samples of this tissue

Co-expressed genes (300):
EEPD1, SLC8B1, BTN3A1, REC8, VPS28, TIPE1, HMBOX1, CAV2, RP11-32B5.5, UBE2Q2P1, RP11-550A9.1, RP4-635A23.4, UBE2Q2P16, AHCYP3, CST9LP1, GRAMD4P5, RP11-136I14.3, RBM22P13, RP11-241K18.2, AC092651.1, GJA6P, AC110299.5, RPL21P116, RP11-319C21.1, CDY1,
CTD-2017C7.3, RP11-810O3.2, IGHV1-14, RP11-214J9.1, SNRPCP1, GDAP1L1, RP1-153P14.3, RP1-37E16.12, ICAM3, RPL12P34, PNPLA6, UBQLN4P2, CSRNP1, ZNF33CP, TEX11, GIMD1, RP11-346E8.1, GAPDHP75, AC013470.6, ZNF540, RP6-43L17.1, RP11-144G6.13, MRPL49P1, CYP4F25P, AC098828.3,
TWF2, RP11-256K7.1, KRTAP24-1, RP11-713H12.1, GABRB2, SHCBP1L, WASHC2FP, COX7A2P2, RSU1P2, IL11RA, CTD-2290C23.1, GNL3, PROX2, PLEKHM3, FCRL3, AL031664.1, ZNF652P1, LINC00933, OR4E1, RP11-192M23.1, GRID1, HMGB1P20, TFAMP2, AC007238.1, AC004938.5,
AC125232.1, INTS11, RPL34P34, IL2RA, PDZD9, SHISAL2B, RPS2P44, RPL21P13, C1orf141, RP11-90O23.1, ABHD17A, TSACC, RP11-328C8.2, ZNF649, RPL31P28, RP11-771F20.1, LYN, RPL7AP58, RP11-144L1.8, UCP3, CTD-2542C24.2, FAM229A, RP11-166B14.1, GAPDHP28, RPL7AP4,
FBXL6, RPL23AP19, RPL7AP11, MRGPRX1, AC006499.2, CLUHP11, PABPC1P5, USP47, RFTN1P1, ZKSCAN5, RP11-242C24.2, AC019129.1, KCNAB2, FSCN1P1, ZNF273, DPRXP1, RPL3P10, RP11-696L21.2, KRT32, ZNF680P1, SERPINE3, DRC5, GIMAP5, RP3-453I5.2, EML3,
CTD-3018O17.6, TBX6, SLFN5, NDUFAF1, RPL3P13, RP11-428L21.2, SEPTIN7P7, REXO1, GLYCTK, RPL9P3, HSP90AA2P, TNFRSF1B, FAM227A, NLRC3, IMPG2, RP1L1, CYTH1, RP11-959F10.5, RNPEPL1, RPL7AP30, TMPRSS7, IGLL3P, IDSP1, PPP1R12C, PLA2G7,
TENT5C, SUMO2P20, ZFAND2B, TLR3, RPL3P8, RPL36AP51, TMEM150B, KIF19, ZCCHC2, EEF1B2P1, TSSK3, RP11-115L11.1, RP11-475E11.2, DNAJC4, AC007679.1, DSG4, RP11-346D6.4, RPL7AP71, ANO9, PABPC1P3, RP11-77K12.7, PKIG, FGFR1OP2P1, NDUFB4P11, DNAJB7,
MIER2, AMYP1, TFCP2, MRPS31P5, HSPD1P2, SLC27A1, IRF5, PLK3, CTD-2158P22.1, SRL, RPL3P3, RP3-405J10.2, RPL29P25, SLC25A42, SEPTIN7P6, NOL12, RPL7AP26, ARSA, ZNF781, CCDC88B, RPL7AP14, HDAC7, CSNK1G2, KCTD17, RSPO1,
HDAC5, RPL3P12, INPP5D, SUN2, ZYX, RPL9P18, TBCK, FAM193A, STAT5A, CTA-215D11.4, CPO, RP11-45H22.1, SHFL, CABP4, ACTR3BP2, CYP3A43, TMEM220, CAPN10, CLECL1, KANK3, PABPC1P7, SH2D3C, ABCA7, ZDHHC11B, BATF,
PABPC1P4, CAMTA2, C12orf60, RASA4B, RPS2P35, RP11-16L9.1, LMF2, RORA, ODAD4, POC1B, GDPD5, RPL9P32, PRR5, LTBP4, MXD4, PKD1, DBF4B, FLT3LG, PABPC1P2, IGHVII-23-1, ZBTB7A, RP11-392P7.1, LTBP3, ARHGEF1, FLYWCH1,
SEMA4A, GS1-393G12.13, RPL9P30, ZNF728, RPS6P25, LIMS2, PEBP1P2, ZDHHC1, MAN2B1, VILL, TMEM259, GUSBP5, NXNL1, NCKAP5L, HSP90AA4P, EEF1A1P13, CIC, RPL9P28, MICAL1, MKNK2, RPL10AP1, PLEKHM2, MAP7D1, TLE5, TEFM,
MED15, RPL17P33, MCOLN1, TECPR1, SYNPO, SORBS3, TNIP3, AP000343.1, TSPYL2, TUBGCP6, AC004129.9, EXOC3L2, RANGAP1, FES, CHKB, MYO1G, ANKRD65, WBP2NL, CORO1A, PABPC3, AC016734.2, RPS2P24, CBX7, WDR81, RP3-347M6.1
